Organism: Homo sapiens
Source: ChEA3 tissue library, cervix
Content: genes co-expressed with the factor in samples of this tissue

Co-expressed genes (300):
RPL21P133, ZNF723, RP11-478H16.1, NRBF2P1, RP11-235D19.2, AP000343.1, RP11-781E19.1, HMGB2P1, RP11-478B9.2, UBE3AP2, TRGV8, RP11-32B5.1, AP000641.1, TERF1P4, RPS23P3, RPL35AP19, RP11-696L21.2, RP11-310A13.2, TERF1P3, TERF1P1, RP11-366M4.1, RP11-112N19.1, RPS17P13, HMGB1P29, ZNF534,
RPL7P12, TRAV27, RP11-288G3.3, CTD-2651B20.2, RP1-228H13.2, RP11-297B17.2, CHORDC2P, RPL21P12, RP11-701I24.1, RP11-51L5.2, RP11-7G12.1, RPS3AP4, FAM120A2P, YWHAZP2, UBA52P3, RP11-147K6.1, RPS3AP35, RPL17P25, RP11-543B16.1, RP11-395C3.1, AC093166.1, HNRNPCP8, ARPC3P2, RP11-69M1.3, ZNF728,
RP11-757G14.3, RPL35AP26, RP1-313L4.4, AC013429.4, TLX1, RPL21P17, ASB15, RPL5P5, CTD-2370N5.3, YWHAZP5, RP11-333A23.2, RP13-383K5.4, RPL10L, RPS8P10, CYTL1, NPM1P21, RP11-864J10.2, RP11-1109M24.13, MTATP8P1, RP11-80I15.1, RPLP1P13, RPS15AP1, NPM1P12, RP11-983G14.3, RPL7AP58,
RPL8P2, SLC7A13, HSPD1P5, RPL13P2, NDUFB5P1, AC093107.7, RP5-1107A17.2, CENPCP1, RPL19P20, RP11-311P8.2, AC007365.4, AC074117.13, RPL37P23, COX20P1, AP1B1P1, TRIM63, RHOXF2, AP000568.2, FRG2B, ZNF559-ZNF177, RP11-729L2.2, TREX2, RP11-62E14.2, SLC67A1-AS, TPM3P7,
GABRA1, HMGN2P6, RPL30P5, RPL13AP3, RP11-120J4.1, RPL34P6, GPR26, CTD-2510F5.6, SNX29P1, RP11-39C10.1, AC007969.5, RPL12P16, PON1, DEGS2, KRABD1, TREM2, HSPD1P1, IBSP, RPL4P3, RP11-52B19.1, RPL21P129, RP11-157L10.1, FCGR1CP, RPS24P6, RP11-389O22.4,
RPS6P16, RP11-832N8.1, CBLN2, PPIAL4F, WNK3, RNASE1, RP11-296A18.5, RPL36AP26, RP11-264F23.1, RP4-641G12.4, ADGRE1, C12orf71, RPS15P5, RASSF4, MTND6P4, KRT18P59, TERF1, NECAB2, TIMM8B, HNRNPA1P35, RP11-668G10.2, RPS4XP1, PTMAP4, SEPTIN7P7, MTCO1P24,
ACOX3, RPL7AP11, ADAM3A, SPINK2, RPL9P28, OOEP, RP11-591L14.1, THUMPD2, C16orf86, RPL34P21, RPS15AP25, AC006335.11, RPL34P31, MYL6P1, AIRE, RP3-417G15.1, RP11-288E14.2, RP11-629B11.4, RBP7, AF224669.3, CLDN16, RPL5P1, RNF111, SHCBP1L, RPS19P1,
RPL26P37, RP11-275F13.3, AC008753.3, RPL13AP6, RNF175, MTCO3P21, SRRM1P3, ZNF117, RPL26P35, RPL21P103, ASPHD2, MERTK, HLA-DQB1, RP11-529H20.3, RP11-313P13.4, RPS10P28, RPS7P4, RP11-460N11.2, PIPSL, AC068657.2, RPL17-C18orf32, RP11-163E9.2, ST3GAL5, BTN2A3P, RP11-85G20.1,
FRG2, RPL35P5, PROCA1, RNF25, CNTD1, C19orf38, SULT1E1, RPL5P8, BAGE2, DENND1C, RPL21P71, RP1-102E24.1, RPL21P66, SCG5, RP11-690D19.1, RP11-1072N2.2, MSNP1, RP3-507I15.1, APH1B, DRC7, FMO1, CIROZ, AC007383.6, RP11-229A12.2, VSTM1,
LRRK2, GAB3, RP1-34B20.4, AC009302.2, ZHX1-C8orf76, TERF1P5, RP11-824M15.3, RP11-571F15.3, RNF103-CHMP3, NALF1, ELMOD2, RP5-961K14.2, RP11-302I18.1, TNFRSF17, CFAP68, DLEU7, VENTXP4, GCSAML, ZIK1, S1PR2, RP11-3D23.1, FES, DYNLT2B, CTD-2248H3.1, SPI1,
ARHGAP10, NACA4P, ZNF90P1, RP11-685B14.1, LAX1, RP11-567M21.3, HLA-DRB5, TXNDC17, ANAPC11, PPP1R7, NDUFB6, RP11-694O4.1, MTCO1P2, CASP1P2, CTB-47B8.1, ZNF486, F2RL2, CEP63, MT3, TCHP, IL36R, RP5-988G15.1, RP11-864G5.1, L3MBTL4, RP11-624L12.1,
RPL7P33, UBE3D, NANOGNB, RPL35AP35, MORN2, UBA52P7, RPL21P120, TUBAP2, RPL7AP10, BTK, CRTAM, CPED1, IARS2P1, SLC35A1, POLE4, RP11-330L19.2, LPAL2, TRIM62, RP11-78H18.2, RP11-465N4.2, RPS4XP11, ZNF816, BRDT, RAB7B, RPL32P34

Transcription factor: ZNF613 (zinc finger protein 613)
